# Cross bite

Organism: Homo sapiens
Source: Human Phenotype Ontology gene annotations

Lingual occlusion of buccal cusps and/or incisal edge of maxillary teeth to the buccal cusps and/or incisal edge of mandibular teeth.

Genes with this phenotype in their diseases (1):
- NSD1 (nuclear receptor binding SET domain protein 1): Sotos syndrome (OMIM:117550, 2/8)

Identifier: HP:0033792
Parent terms: is a Tooth malposition
